autosomal dominant nonsyndromic hearing loss 1
Homo sapiens, GenCC gene-disease validity submissions

Identifier: MONDO:0007424

Genes (1):
- DIAPH1 (diaphanous related formin 1): strong (autosomal dominant, Labcorp Genetics (formerly Invitae)) PMID:9360932 PMID:22938506
